# cardiac muscle cell

Organism: Danio rerio
Source: ZFIN single-gene phenotypes, by affected structure or process
Aspect: zebrafish anatomy

Genes whose perturbation gives this phenotype (111):
- abcc6a (ATP binding cassette subfamily C member 6a): (decreased amount) abcc6a<zf3475/zf3475> (AB) ZDB-PUB-210103-1
- abcc9 (ATP binding cassette subfamily C member 9): (ATP-activated inward rectifier potassium channel activity decreased occurrence) abcc9<hu11838/hu11838> ZDB-PUB-191003-4
- actn2b (actinin, alpha 2b): (decreased amount) WT + MO5-actn2b ZDB-PUB-120709-2; (decreased size) WT + MO5-actn2b ZDB-PUB-120709-2; (shape) WT + MO5-actn2b ZDB-PUB-120709-2; 5 more
- ajuba (ajuba LIM protein): (increased amount) s883Tg + MO1-ajuba ZDB-PUB-120718-2
- alpk2 (alpha kinase 2): (decreased amount) AB + MO1-alpk2 + MO2-alpk2 ZDB-PUB-180612-3
- asb2b (ankyrin repeat and SOCS box containing 2b): (plasma membrane has extra parts of type cardiac muscle cell cell projection) asb2b<bns33/bns33>; s883Tg ZDB-PUB-170218-5; (myofilament misaligned with cardiac muscle cell myofilament) asb2b<bns33/bns33>; s974Tg; sd11Tg ZDB-PUB-170218-5; (shape) asb2b<bns33/bns33>; s883Tg ZDB-PUB-170218-5; 6 more
- bag3 (BAG cochaperone 3): (degeneration) bag3<xu083/xu083> ZDB-PUB-190908-3; (decreased amount) bag3<xu083/xu083> ZDB-PUB-190908-3; (apoptotic) bag3<xu083/xu083> ZDB-PUB-190908-3
- cacna1c (calcium voltage-gated channel subunit alpha1 C): (decreased volume) f2Tg + MO1-cacna1c ZDB-PUB-141224-6
- cald1b (caldesmon 1b): (decreased amount) WT + MO1-cald1b ZDB-PUB-081114-14; (decreased size) WT + MO1-cald1b ZDB-PUB-081114-14; (decreased amount) WT + MO2-cald1b ZDB-PUB-081114-14; 1 more
- cbfb (core-binding factor subunit beta): (sarcomere decreased thickness) AB/TU + MO2-cbfb ZDB-PUB-100719-23; (Z disc malformed) AB/TU + MO2-cbfb ZDB-PUB-100719-23; (intercalated disc malformed) AB/TU + MO2-cbfb ZDB-PUB-100719-23; 1 more
- cdc73 (cell division cycle 73, Paf1/RNA polymerase II complex component, homolog (S. cerevisiae)): (decreased amount) WT + MO2-cdc73 + MO4-tp53 ZDB-PUB-110316-17
- cdk9 (cyclin dependent kinase 9): (decreased amount) f1Tg + MO3-cdk9 ZDB-PUB-151107-2
- cmlc1 (cardiac myosin light chain-1): (sarcomere increased length) WT + MO1-cmlc1 ZDB-PUB-080326-24; (shape) f2Tg + MO1-cmlc1 ZDB-PUB-080326-24; (increased size) f2Tg + MO1-cmlc1 ZDB-PUB-080326-24
- cox7a2l (cytochrome c oxidase subunit 7A2 like): (mitochondrial intermembrane space increased width) cox7a2l<brn1/brn1> ZDB-PUB-200606-11; (mitochondrion decreased size) cox7a2l<brn1/brn1> ZDB-PUB-200606-11; (mitochondrion decreased size) cox7a2l<brn2/brn2> ZDB-PUB-200606-11; 1 more
- crb2a (crumbs cell polarity complex component 2a): (apical junction complex structure) crb2a<m289/m289>; twu34Tg ZDB-PUB-080722-12
- csrp3 (cysteine and glycine rich protein 3): (sarcomere decreased thickness) WT + MO2-csrp3 ZDB-PUB-091023-12; (sarcomere decreased amount) WT + MO2-csrp3 ZDB-PUB-091023-12
- ctr9 (CTR9 component of Paf1/RNA polymerase II complex): (decreased amount) ctr9<la961/la961>; twu34Tg ZDB-PUB-110316-17; (decreased amount) WT + MO1-ctr9 ZDB-PUB-110316-17
- desma (desmin a): (sarcomere decreased thickness) WT + MO1-desma ZDB-PUB-091023-12; (sarcomere decreased amount) WT + MO1-desma ZDB-PUB-091023-12
- dnajb6b (DnaJ heat shock protein family (Hsp40) member B6b): (increased size) dnajb6b<xu0411Gt/xu0411Gt> (WIK) ZDB-PUB-130110-7
- dnm2a (dynamin 2a): (chromatin located in cardiac muscle cell nuclear membrane) WT + MO1-dnm2a ZDB-PUB-130308-7; (mitochondrion vacuolated) WT + MO1-dnm2a ZDB-PUB-130308-7
- dpf3 (double PHD fingers 3): (sarcomere disorganized) WT + MO1-dpf3 ZDB-PUB-080908-6
- dre-mir-143-1 (microRNA 143-1): (actin filament bundle decreased thickness) WT + MO1-dre-mir-143-1 ZDB-PUB-101011-3
- dvl2 (dishevelled segment polarity protein 2): (orientation heart tube) WT + MO1-dvl2 ZDB-PUB-181212-27; (establishment of animal organ orientation process quality) WT + MO1-dvl2 ZDB-PUB-181212-27
- ect2 (epithelial cell transforming 2): (polyploid) ect2<hi3820aTg/hi3820aTg>; hsc4Tg ZDB-PUB-180228-15
- eng (endoglin): (increased amount) eng<ump11/ump11>; twu34Tg (AB) ZDB-PUB-230602-39
- erbb2 (erb-b2 receptor tyrosine kinase 2): (has fewer parts of type cardiac muscle cell cell projection) erbb2<st61/st61>; s883Tg ZDB-PUB-140317-2; (decreased amount) erbb2<st61/st61>; s879Tg ZDB-PUB-101101-3; (cell projection transient) erbb2<st61/st61>; s883Tg ZDB-PUB-140317-2
- ezh2 (enhancer of zeste 2 polycomb repressive complex 2 subunit): (detached from cardiac ventricle) ezh2<hu5670/hu5670> ZDB-PUB-160506-10; (detached from atrium) ezh2<hu5670/hu5670> ZDB-PUB-160506-10; (detached from cardiac ventricle) ezh2<hu5670/hu5670>; twu34Tg ZDB-PUB-160506-10; 1 more
- fbxo32 (F-box protein 32): (sarcomere decreased amount) WT + MO3-fbxo32 ZDB-PUB-160204-3; (mitochondrion morphology) WT + MO3-fbxo32 ZDB-PUB-160204-3
- fermt2 (FERM domain containing kindlin 2): (intercalated disc decreased amount) WT + MO1-fermt2 ZDB-PUB-080124-8; (intercalated disc decreased thickness) WT + MO1-fermt2 ZDB-PUB-080124-8; (sarcomere mislocalised) WT + MO1-fermt2 ZDB-PUB-080124-8
- flncb (filamin C, gamma b (actin binding protein 280)): (autophagosome present) WT + MO2-flncb + MO4-tp53 ZDB-PUB-161224-6; (vacuolated) WT + MO2-flncb + MO4-tp53 ZDB-PUB-161224-6
- fzd7a (frizzled class receptor 7a): (apical side constricted) fzd7a<e3/e3> ZDB-PUB-181212-27; (morphology) fzd7a<e3/e3> ZDB-PUB-181212-27; (basal region has extra parts of type cardiac muscle cell cell projection) fzd7a<e3/e3> ZDB-PUB-181212-27; 2 more
- gata5 (GATA binding protein 5): (spatial pattern) gata5<wcm8/wcm8> ZDB-PUB-200626-2; (decreased amount) gata5<wcm8/wcm8> ZDB-PUB-200626-2; (decreased amount) WIK + CRISPR4-gata5 + CRISPR5-gata5 + CRISPR6-gata5 ZDB-PUB-220514-8
- gja3 (gap junction protein, alpha 3): (malformed) gja3<s226/s226>; s883Tg ZDB-PUB-100806-12
- gnptab (N-acetylglucosamine-1-phosphate transferase subunits alpha and beta): (spatial pattern) ggc3Tg/ggc3Tg; mw29Tg/mw29Tg + MO1-gnptab ZDB-PUB-201020-13; (nucleus decreased amount) f1Tg/f1Tg + MO1-gnptab ZDB-PUB-201020-13; (nucleus decreased amount) ggc3Tg/ggc3Tg; mw29Tg/mw29Tg + MO1-gnptab ZDB-PUB-201020-13; 14 more
- gtpbp3 (GTP binding protein 3, mitochondrial): (I band increased length) gtpbp3<zf2239/zf2239> (AB) ZDB-PUB-190328-4; (nucleus shape) gtpbp3<zf2239/zf2239> (AB) ZDB-PUB-190328-4; (increased size) gtpbp3<zf2239/zf2239> (AB) ZDB-PUB-190328-4
- hand2 (heart and neural crest derivatives expressed 2): (organization quality) WT + MO2-hand2 ZDB-PUB-120706-11
- hdac1 (histone deacetylase 1): (increased distribution) hdac1<ulm107/ulm107>; f2Tg ZDB-PUB-230508-37; (cell population proliferation decreased process quality) hdac1<ulm107/ulm107>; ulm106Tg (AB) ZDB-PUB-211103-2; (cell population proliferation decreased process quality) hdac1<ulm107/ulm107> (AB) ZDB-PUB-211103-2
- hey2 (hes related family bHLH transcription factor with YRPW motif 2): (cell population proliferation increased occurrence) hey2<hsc25/hsc25>; fb7Tg ZDB-PUB-181026-14; (cell population proliferation increased occurrence) fb7Tg + MO2-hey2 ZDB-PUB-181026-14; (increased amount) hey2<hsc25/hsc25>; hsc4Tg ZDB-PUB-181026-14
- ilk (integrin linked kinase): (shape) ilk<hu801/hu801> ZDB-PUB-070806-6
- itga3b (integrin subunit alpha 3b): (irregularly shaped) itga3b<sa22024/+> ZDB-PUB-220206-3; (plasma membrane absent) itga3b<sa22024/sa22024> ZDB-PUB-220206-3; (decreased thickness) itga3b<sa22024/+> ZDB-PUB-220206-3; 6 more
- itgb1b (integrin subunit beta 1b): (Z disc decreased amount) WT + MO1-itgb1b ZDB-PUB-150828-8; (Z disc disorganized) WT + MO1-itgb1b ZDB-PUB-150828-8
- lamp2 (lysosome associated membrane protein 2): (has extra parts of type cardiac muscle cell autophagosome) lamp2<xu082/xu082> (WIK) ZDB-PUB-190624-9
- lbx2 (ladybird homeobox 2): (decondensed) lbx2<zf3010/+> ZDB-PUB-180421-1; (decondensed) lbx2<zf3009/+> ZDB-PUB-180421-1; (decondensed) lbx2<zf3009/zf3009> ZDB-PUB-180421-1; 1 more
- llgl1 (LLGL scribble cell polarity complex component 1): (hypertrophic) llgl1<mw83/mw83>; mw45Tg ZDB-PUB-200828-4; (intercalated disc morphology) WT + MO1-llgl1 ZDB-PUB-200828-4; (sarcomere decreased amount) WT + MO1-llgl1 ZDB-PUB-200828-4; 4 more
- lmna (lamin A): (nucleus morphology) lmna<bw25/bw25> ZDB-PUB-200125-8
- lmo2 (LIM domain only 2 (rhombotin-like 1)): (disorganized) WIK + CRISPR3-lmo2 ZDB-PUB-220514-8
- maml3 (mastermind-like transcriptional coactivator 3): (cell population proliferation decreased process quality) maml3<cq131/cq131>; f1Tg ZDB-PUB-221228-3
- mat2aa (methionine adenosyltransferase 2Aa): (decreased amount) mat2aa<xu0364Gt/xu0364Gt> (WIK) ZDB-PUB-130110-7; (decreased size) mat2aa<xu0364Gt/xu0364Gt> (WIK) ZDB-PUB-130110-7; (cell population proliferation decreased process quality) mat2aa<xu0364Gt/xu0364Gt> (WIK) ZDB-PUB-130110-7; 1 more
- mbnl2 (muscleblind-like splicing regulator 2): (Z disc irregular spatial pattern) WT + MO1-mbnl2 ZDB-PUB-110214-19; (H zone absent) WT + MO1-mbnl2 ZDB-PUB-110214-19; (I band absent) WT + MO1-mbnl2 ZDB-PUB-110214-19
- mcu (mitochondrial calcium uniporter): (sarcomere broken) mcu<la2434/la2434> ZDB-PUB-210112-3; (myosin filament disoriented) mcu<la2434/la2434> ZDB-PUB-210112-3; (Z disc patchy) mcu<la2434/la2434> ZDB-PUB-210112-3; 2 more
- mef2aa (myocyte enhancer factor 2aa): (myofibril disorganized) AB + MO1-mef2aa ZDB-PUB-050823-2
- mef2ca (myocyte enhancer factor 2ca): (undifferentiated) mef2ca<b1086/b1086> ZDB-PUB-120706-11
- mmd (monocyte to macrophage differentiation-associated): (decreased amount) twu34Tg + MO1-mmd ZDB-PUB-120724-8; (elongated) twu34Tg + MO1-mmd ZDB-PUB-120724-8; (decreased amount) f2Tg + MO1-mmd ZDB-PUB-120724-8; 1 more
- mto1 (mitochondrial tRNA translation optimization 1): (mitochondrion fragmented) mto1<zf3385/+> (AB) ZDB-PUB-210410-11; (hypertrophic) mto1<zf3385/+> (AB) ZDB-PUB-210410-11; (mitochondrial crista decreased amount) mto1<zf3385/zf3385> (AB) ZDB-PUB-210410-11; 3 more
- mtor (mechanistic target of rapamycin kinase): (decreased size) mtor<xu015Gt/xu015Gt> ZDB-PUB-110719-26
- myh6 (myosin, heavy chain 6, cardiac muscle, alpha): (has fewer parts of type cardiac muscle cell cell projection) s883Tg + MO1-myh6 ZDB-PUB-140317-2
- myh7l (myosin heavy chain 7-like): (nucleus increased size) myh7l<xu093/xu093> ZDB-PUB-211224-12
- myl7 (myosin, light chain 7, regulatory): (decreased size) f2Tg + MO2-myl7 ZDB-PUB-080326-24; (sarcomere decreased length) WT + MO2-myl7 ZDB-PUB-080326-24; (shape) f2Tg + MO2-myl7 ZDB-PUB-080326-24
- myo5b (myosin VB): (endocytic recycling decreased occurrence) myo5b<uq23ks/uq23ks> ZDB-PUB-190227-6; (cell cortex increased amount) myo5b<uq23ks/uq23ks> ZDB-PUB-190227-6; (cell cortex mislocalised) myo5b<uq23ks/uq23ks> ZDB-PUB-190227-6; 11 more
- ndrg4 (NDRG family member 4): (decreased size) f1Tg + MO2-ndrg4 ZDB-PUB-080415-16
- npas4l (neuronal PAS domain protein 4 like): (mislocalised) npas4l<s5/s5> ZDB-PUB-070813-11; (mislocalised) npas4l<sk4/sk4> ZDB-PUB-070813-11
- nrg2a (neuregulin 2a): (decreased amount) nrg2a<mn0237Gt/mn0237Gt>; s940Tg ZDB-PUB-161208-1; (Notch signaling pathway decreased process quality) nrg2a<mn0237Gt/mn0237Gt>; s940Tg ZDB-PUB-161208-1
- obscnb (obscurin, cytoskeletal calmodulin and titin-interacting RhoGEF b): (myofibril disorganized) EKW + MO2-obscnb ZDB-PUB-060623-5; (myofibril decreased amount) WT + MO3-obscnb + MO4-obscnb ZDB-PUB-091204-19; (intercalated disc absent) WT + MO3-obscnb + MO4-obscnb ZDB-PUB-091204-19; 1 more
- ogg1 (8-oxoguanine DNA glycosylase): (decreased amount) f2Tg + MO1-ogg1 ZDB-PUB-130816-4
- opa1 (OPA1 mitochondrial dynamin like GTPase): (increased size) WT + MO1-opa1 ZDB-PUB-170214-312
- orai1b (ORAI calcium release-activated calcium modulator 1b): (sarcomere decreased thickness) WT + MO2-orai1b ZDB-PUB-120207-7; (sarcomere decreased amount) WT + MO2-orai1b ZDB-PUB-120207-7; (Z disc malformed) WT + MO2-orai1b ZDB-PUB-120207-7
- paf1 (PAF1 homolog, Paf1/RNA polymerase II complex component): (decreased amount) WT + MO2-paf1 + MO4-tp53 ZDB-PUB-110316-17
- pals1a (protein associated with LIN7 1, MAGUK p55 family member a): (apical junction complex structure) pals1a<s305/s305>; twu34Tg ZDB-PUB-080722-12
- pbx4 (pre-B-cell leukemia transcription factor 4): (decreased amount) pbx4<b557/b557> (AB) ZDB-PUB-160116-5; (increased amount) pbx4<b557/b557>; s958Tg; sd12Tg ZDB-PUB-160116-5
- pdgfra (platelet-derived growth factor receptor, alpha polypeptide): (spatial pattern) WT + MO3-pdgfra ZDB-PUB-170119-4; (spatial pattern) pdgfra<sk16/sk16> ZDB-PUB-170119-4; (spatial pattern) pdgfra<b1059/+>; pdgfra<sk16/+> ZDB-PUB-170119-4; 3 more
- popdc1 (popeye domain cAMP effector 1): (cardiac muscle cell action potential increased propagation velocity) AB + MO3-popdc1 ZDB-PUB-240501-4; (cardiac muscle cell action potential increased process quality) AB + MO3-popdc1 ZDB-PUB-240501-4
- popdc2 (popeye domain cAMP effector 2): (myofibril decreased amount) WT + MO1-popdc2 + MO2-popdc2 ZDB-PUB-120202-12
- ppp2r3a (protein phosphatase 2, regulatory subunit B'', alpha): (decreased amount) ppp2r3a<zf748/zf748> ZDB-PUB-161116-2; (decreased amount) ppp2r3a<zf747/zf747> ZDB-PUB-161116-2; (decreased amount) ppp2r3a<ihb369/ihb369> ZDB-PUB-181128-5; 1 more
- prdm16 (PR domain containing 16): (decreased amount) WT + MO4-prdm16 ZDB-PUB-130710-1
- prickle1a (prickle homolog 1a): (orientation heart tube) WT + MO1-prickle1a ZDB-PUB-181212-27; (establishment of animal organ orientation process quality) WT + MO1-prickle1a ZDB-PUB-181212-27
- prrx1b (paired related homeobox 1b): (cell population proliferation decreased occurrence) prrx1b<el491/el491> ZDB-PUB-210907-8
- rbm24a (RNA binding motif protein 24a): (decreased size) WT + MO4-rbm24a ZDB-PUB-120223-14; (striated muscle thin filament disorganized) WT + MO4-rbm24a ZDB-PUB-120223-14; (striated muscle myosin thick filament disorganized) WT + MO4-rbm24a ZDB-PUB-120223-14; 4 more
- rdh10a (retinol dehydrogenase 10a): (increased amount) f2Tg + MO1-rdh10a + MO2-rdh10a + MO4-tp53 ZDB-PUB-150924-8
- reep5 (receptor accessory protein 5): (myofibril disorganized) WT + MO1-reep5 ZDB-PUB-200222-3; (sarcomere structurally discontinuous) WT + MO1-reep5 ZDB-PUB-200222-3; (sarcoplasmic reticulum membrane vacuolated) WT + MO1-reep5 ZDB-PUB-200222-3
- rnf2 (ring finger protein 2): (spatial pattern) rnf2<ibl31/ibl31> (TL) ZDB-PUB-190315-4; (organization quality) rnf2<ihb806/ihb806> (AB) ZDB-PUB-211116-10
- rtf1 (RTF1 homolog, Paf1/RNA polymerase II complex component): (absent) WT + MO1-rtf1 ZDB-PUB-110316-17
- ruvbl2 (RuvB-like AAA ATPase 2): (increased amount) ruvbl2<fw039k/fw039k> ZDB-PUB-021204-1; (sarcomere increased amount) ruvbl2<fw039k/fw039k> ZDB-PUB-021204-1
- sap130a (Sin3A associated protein 130 a): (decreased amount) f2Tg + MO2-sap130a ZDB-PUB-170523-3
- scfd1 (sec1 family domain containing 1): (endoplasmic reticulum morphology) scfd1<vcc44/vcc44> ZDB-PUB-231028-53; (Golgi apparatus increased size) scfd1<vcc44/vcc44> ZDB-PUB-231028-53; (Golgi-associated vesicle increased amount) scfd1<vcc44/vcc44> ZDB-PUB-231028-53
- slc25a20 (solute carrier family 25 member 20): (lipid droplet increased distribution) slc25a20<nii7/nii7> (AB) ZDB-PUB-241210-1
- slc4a1a (solute carrier family 4 member 1a (Diego blood group)): (hyperplastic) slc4a1a<tr265/tr265>; f2Tg ZDB-PUB-090814-13; (myofibril disorganized) slc4a1a<tr265/tr265> ZDB-PUB-090814-13; (decreased size) slc4a1a<tr265/tr265>; f2Tg ZDB-PUB-090814-13; 3 more
- slc8a1a (solute carrier family 8 member 1a): (decreased length) slc8a1a<tc318d/tc318d> ZDB-PUB-170823-10; (shape) slc8a1a<tc318d/tc318d> ZDB-PUB-170823-10; (cardiac myofibril disorganized) slc8a1a<tc318d/tc318d> ZDB-PUB-170823-10; 3 more
- smarca4a (SWI/SNF related BAF chromatin remodeling complex subunit ATPase 4a): (decreased amount) hsc4Tg + MO1-smarca4a ZDB-PUB-110214-21
- smyd1b (SET and MYND domain containing 1b): (sarcomere absent) smyd1b<zf340/zf340> ZDB-PUB-110823-10; (Z disc disorganized) WT + MO1-smyd1b ZDB-PUB-131024-20; (Z disc spatial pattern) smyd1b<sa15678/sa15678> ZDB-PUB-210508-1; 2 more
- smyd4 (SET and MYND domain containing 4): (cell population proliferation decreased occurrence) smyd4<zf3020/zf3020>; zf2036Tg ZDB-PUB-180816-16
- snai1b (snail family zinc finger 1b): (separated from myocardium) snai1b<bns351/bns351>; bns193Tg ZDB-PUB-210622-50; (protruding out of myocardium) snai1b<bns351/bns351>; bns193Tg ZDB-PUB-210622-50; (basal part of cell increased amount) snai1b<bns351/bns351>; s883Tg ZDB-PUB-210622-50; 3 more
- snx13 (sorting nexin 13): (apoptotic) twu34Tg + MO2-snx13 ZDB-PUB-141009-1; (apoptotic) twu34Tg + MO1-snx13 ZDB-PUB-141009-1
- spaw (southpaw): (cell migration involved in heart formation decreased process quality) spaw<t30973/t30973>; twu34Tg ZDB-PUB-131218-17; (decreased velocity) spaw<t30973/t30973>; twu34Tg ZDB-PUB-131218-17
- stx4 (syntaxin 4): (plasma membrane decreased amount) stx4<ci1016/ci1016> ZDB-PUB-220524-4; (vesicle docking decreased process quality) stx4<ci1016/ci1016> ZDB-PUB-220524-4; (plasma membrane spatial pattern) stx4<ci1016/ci1016> ZDB-PUB-220524-4
- tamm41 (TAM41 mitochondrial translocator assembly and maintenance homolog): (mitochondrion elongated) tamm41<rj109/rj109> ZDB-PUB-190303-7; (mitochondrion increased size) tamm41<rj109/rj109> ZDB-PUB-190303-7
- tbx1 (T-box transcription factor 1): (shape) tbx1<tm208/tm208> ZDB-PUB-130410-19; (circular) tbx1<tm208/tm208> ZDB-PUB-130410-19; (decreased amount) tbx1<tm208/tm208>; twu34Tg ZDB-PUB-130410-19
- tbx20 (T-box transcription factor 20): (decreased amount) tbx20<la1110/la1110> ZDB-PUB-161215-24
- tbx5a (T-box transcription factor 5a): (bicellular tight junction dissociated from cardiac muscle cell bicellular tight junction) WT + MO1-tbx5a ZDB-PUB-111025-7; (mitochondrion swollen) WT + MO1-tbx5a ZDB-PUB-111025-7; (mitochondrion increased amount) WT + MO1-tbx5a ZDB-PUB-111025-7; 2 more
- tbxas1 (thromboxane A synthase 1 (platelet)): (shape) AB + MO1-tbxas1 ZDB-PUB-080309-14
- tfpi2 (tissue factor pathway inhibitor 2): (sarcomere disorganized) WT + MO1-tfpi2 ZDB-PUB-141217-21; (Z disc disorganized) WT + MO1-tfpi2 ZDB-PUB-141217-21; (sarcomere organization disrupted) WT + MO1-tfpi2 ZDB-PUB-141217-21; 1 more
- tie1 (tyrosine kinase with immunoglobulin-like and EGF-like domains 1): (circular) tie1<bns208/bns208>; s883Tg ZDB-PUB-201002-150
- tln1 (talin 1): (Z disc disorganized) tln1<f102k/f102k> ZDB-PUB-150828-8; (Z disc disorganized) tln1<hi3093Tg/hi3093Tg> ZDB-PUB-150828-8; (decreased size) tln1<f102k/f102k> ZDB-PUB-150828-8; 1 more
- tmem161b (transmembrane protein 161B): (calcium ion import across plasma membrane increased magnitude) tmem161b<uq4ks/+> ZDB-PUB-210220-2; (potassium ion export across plasma membrane increased magnitude) tmem161b<uq4ks/+> ZDB-PUB-210220-2
- tnnc1a (troponin C type 1a (slow)): (myofibril disorganized) tnnc1a<m656/m656> ZDB-PUB-101011-50
- tnnt2a (troponin T type 2a (cardiac)): (sarcomere disorganized) WT + MO1-tnnt2a ZDB-PUB-120709-2; (absent) s940Tg + MO1-tnnt2a ZDB-PUB-161208-1; (cell projection transient) s883Tg + MO1-tnnt2a ZDB-PUB-140317-2; 7 more
- tomm70 (translocase of outer mitochondrial membrane 70): (mitochondrion morphology) WT + MO1-tomm70a ZDB-PUB-170214-312; (increased size) WT + MO2-tomm70a ZDB-PUB-170214-312; (increased size) twu34Tg + MO1-tomm70a ZDB-PUB-170214-312; 1 more
- tpm4a (tropomyosin 4a): (Z disc absent) tpm4a<zf152Gt/zf152Gt> ZDB-PUB-080630-18; (sarcomere disorganized) tpm4a<zf152Gt/zf152Gt> ZDB-PUB-080630-18; (myofibril decreased amount) tpm4a<zf152Gt/zf152Gt> ZDB-PUB-080630-18
- ttn.2 (titin, tandem duplicate 2): (myofibril decreased size) ttn.2<m171/m171> (AB) ZDB-PUB-020122-5; (Z disc disorganized) WT + MO1-ttn.2 ZDB-PUB-061229-5; (A band disorganized) WT + MO1-ttn.2 ZDB-PUB-061229-5; 10 more
- unc45b (unc-45 myosin chaperone B): (myofibril absent) unc45b<sb60/sb60> ZDB-PUB-070629-29
- vangl2 (VANGL planar cell polarity protein 2): (basal region deformed) vangl2<m209/m209> ZDB-PUB-181212-27; (morphology) vangl2<m209/m209> ZDB-PUB-181212-27; (smooth) vangl2<m209/m209> ZDB-PUB-181212-27; 2 more
- vcp (valosin containing protein): (mitochondrion morphology) vcp<ulm105/ulm105> ZDB-PUB-220625-16

Identifier: ZFA:0009316
Synonyms: cardiac muscle cells; cardiac myocyte; cardiomyocyte
Parent terms: is a striated muscle cell; part of myocardium; part of cardiac muscle
